Organism: Homo sapiens
Source: Probes & Drugs

Targets (81):
- STK16 (serine/threonine kinase 16): biochemical pActivity 5.72
- PDGFRA (platelet derived growth factor receptor alpha): biochemical pActivity 6.72
- BMPR1B (bone morphogenetic protein receptor type 1B): biochemical pActivity 5.51
- CSNK1G2 (casein kinase 1 gamma 2): biochemical pActivity 5.39
- FGFR1 (fibroblast growth factor receptor 1): biochemical pActivity 5.28
- FRK (fyn related Src family tyrosine kinase): biochemical pActivity 5.8
- SLK (STE20 like kinase): biochemical pActivity 5.29
- TNK2 (tyrosine kinase non receptor 2): biochemical pActivity 5.96
- PTK6 (protein tyrosine kinase 6): biochemical pActivity 7.1
- TESK1 (testis associated actin remodelling kinase 1): biochemical pActivity 5.82
- FGR (FGR proto-oncogene, Src family tyrosine kinase): biochemical pActivity 7.21
- LIMK2 (LIM domain kinase 2): biochemical pActivity 6.21
- STK36 (serine/threonine kinase 36): biochemical pActivity 5.54
- CDK8 (cyclin dependent kinase 8): biochemical pActivity 5.72
- MAP4K4 (mitogen-activated protein kinase kinase kinase kinase 4): biochemical pActivity 5.55
- LIMK1 (LIM domain kinase 1): biochemical pActivity 5.62
- OXSR1 (oxidative stress responsive kinase 1): biochemical pActivity 5.41
- HIPK1 (homeodomain interacting protein kinase 1): biochemical pActivity 5.26
- CLK1 (CDC like kinase 1): biochemical pActivity 5.18
- PDGFRB (platelet derived growth factor receptor beta): biochemical pActivity 6.7
- DCLK1 (doublecortin like kinase 1): biochemical pActivity 5.09
- RAF1 (Raf-1 proto-oncogene, serine/threonine kinase): biochemical pActivity 8.19; cellular pActivity 5.03
- RIPK2 (receptor interacting serine/threonine kinase 2): biochemical pActivity 6.37
- PIR (pirin): biochemical pActivity 6.17
- FYN (FYN proto-oncogene, Src family tyrosine kinase): biochemical pActivity 5.64
- KIT (KIT proto-oncogene, receptor tyrosine kinase): biochemical pActivity 5.96
- SRC (SRC proto-oncogene, non-receptor tyrosine kinase): biochemical pActivity 5.55
- BLK (BLK proto-oncogene, Src family tyrosine kinase): biochemical pActivity 5.96
- MAP2K5 (mitogen-activated protein kinase kinase 5): biochemical pActivity 9.8
- SGK3 (serum/glucocorticoid regulated kinase family member 3): biochemical pActivity 5.14
- SIK1 (salt inducible kinase 1): biochemical pActivity 6.28
- PTK2 (protein tyrosine kinase 2): biochemical pActivity 5.77
- DDR1 (discoidin domain receptor tyrosine kinase 1): biochemical pActivity 5.62
- CLK2 (CDC like kinase 2): biochemical pActivity 5.58
- MAP2K4 (mitogen-activated protein kinase kinase 4): biochemical pActivity 6.72
- CDPK1: biochemical pActivity 8.77
- PAK1 (p21 (RAC1) activated kinase 1): biochemical pActivity 5.85
- DYRK2 (dual specificity tyrosine phosphorylation regulated kinase 2): biochemical pActivity 5.57
- ABL2 (ABL proto-oncogene 2, non-receptor tyrosine kinase): biochemical pActivity 5.57
- ABL1 (ABL proto-oncogene 1, non-receptor tyrosine kinase): biochemical pActivity 5.68
- SRMS (src-related kinase lacking C-terminal regulatory tyrosine and N-terminal myristylation sites): biochemical pActivity 7.68
- HIPK3 (homeodomain interacting protein kinase 3): biochemical pActivity 5.01
- NEK2 (NIMA related kinase 2): biochemical pActivity 5.3
- FGFR2 (fibroblast growth factor receptor 2): biochemical pActivity 5.51
- HIPK4 (homeodomain interacting protein kinase 4): biochemical pActivity 5.27
- HIPK2 (homeodomain interacting protein kinase 2): biochemical pActivity 5.3
- DDR2 (discoidin domain receptor tyrosine kinase 2): biochemical pActivity 5.39
- PLK4 (polo like kinase 4): biochemical pActivity 5.46
- MINK1 (misshapen like kinase 1): biochemical pActivity 5.15
- MAP4K5 (mitogen-activated protein kinase kinase kinase kinase 5): biochemical pActivity 5.5
- CSF1R (colony stimulating factor 1 receptor): biochemical pActivity 5.52
- CAMK1 (calcium/calmodulin dependent protein kinase I): biochemical pActivity 5.72
- CDK19 (cyclin dependent kinase 19): biochemical pActivity 6.16
- LCK (LCK proto-oncogene, Src family tyrosine kinase): biochemical pActivity 5.75
- AURKC (aurora kinase C): biochemical pActivity 5.6
- NEK11 (NIMA related kinase 11): biochemical pActivity 6.72
- FLT3 (fms related receptor tyrosine kinase 3): biochemical pActivity 5.46
- MAP2K2 (mitogen-activated protein kinase kinase 2): biochemical pActivity 5.96
- MAP2K1 (mitogen-activated protein kinase kinase 1): biochemical pActivity 6.26
- MYLK4 (myosin light chain kinase family member 4): biochemical pActivity 5.47
- HCK (HCK proto-oncogene, Src family tyrosine kinase): biochemical pActivity 5.57
- EPHB6 (EPH receptor B6): biochemical pActivity 6.07
- FLT1 (fms related receptor tyrosine kinase 1): biochemical pActivity 5.72
- DCLK3 (doublecortin like kinase 3): biochemical pActivity 5.6
- LYN (LYN proto-oncogene, Src family tyrosine kinase): biochemical pActivity 5.96
- TGFBR2 (transforming growth factor beta receptor 2): biochemical pActivity 6.05
- EIF2AK4 (eukaryotic translation initiation factor 2 alpha kinase 4): biochemical pActivity 5.89
- FES (FES proto-oncogene, tyrosine kinase): biochemical pActivity 5.44
- RIPK1 (receptor interacting serine/threonine kinase 1): biochemical pActivity 5.29
- BRAF (B-Raf proto-oncogene, serine/threonine kinase): inhibitor; biochemical pActivity 6.64; cellular pActivity 6.8
- PI4KB (phosphatidylinositol 4-kinase beta): biochemical pActivity 5.92
- YES1 (YES proto-oncogene 1, Src family tyrosine kinase): biochemical pActivity 5.75
- AURKA (aurora kinase A): biochemical pActivity 5.47
- MAP3K20 (mitogen-activated protein kinase kinase kinase 20): biochemical pActivity 7.39
- KDR (kinase insert domain receptor): inhibitor; biochemical pActivity 8.05
- AURKB (aurora kinase B): biochemical pActivity 5.64
- TNIK (TRAF2 and NCK interacting kinase): biochemical pActivity 5.6
- CSK (C-terminal Src kinase): biochemical pActivity 5.74
- ACVR2B (activin A receptor type 2B): biochemical pActivity 5.5
- RIOK2 (RIO kinase 2): biochemical pActivity 6.11
- SIK2 (salt inducible kinase 2): biochemical pActivity 5.72

Compound: PLX-4720
